mRNA 5'-UTR binding
Xenopus laevis, Gene Ontology annotations

Binding to an mRNA molecule at its 5' untranslated region.

Identifier: GO:0048027
Synonyms: mRNA 5' UTR binding
Parent terms: is a mRNA binding
Aspect: molecular function
Evidence codes: ISS sequence or structural similarity

Genes annotated directly (3):
- ilf3.L (interleukin enhancer binding factor 3 L homeolog): enables, ISS
- fmr1.S (fragile X messenger ribonucleoprotein 1 S homeolog): enables, ISS
- fmr1.L (fragile X messenger ribonucleoprotein 1 L homeolog): enables, ISS
